Set: CCL20
Species: Homo sapiens
Database: Harmonizome dataset DGIdb Drug Targets 2026
Description: chemokine (C-C motif) ligand 20. This antimicrobial gene belongs to the subfamily of small cytokine CC genes. Cytokines are a family of secreted proteins involved in immunoregulatory and inflammatory processes. The CC cytokines are proteins characterized by two adjacent cysteines. The protein encoded by this gene displays chemotactic activity for lymphocytes and can repress proliferation of myeloid progenitors. Two transcript variants encoding different isoforms have been found for this gene. [provided by RefSeq, Sep 2014] (NCBI Entrez Gene Database, 6364)
Link: https://dgidb.org/results?searchType=drug&searchTerms=CCL20
Set type: drug
Association: protein-drug associations by data aggregation and curation
Measurement: association by data aggregation

Genes (2):
CCR6, CXCR3
